peptide-methionine (S)-S-oxide reductase activity
Candida tropicalis MYA-3404, Gene Ontology annotations

Catalysis of the reaction: L-methionyl-[protein] + [thioredoxin]-disulfide + H2O = L-methionyl-(S)-S-oxide-[protein] + [thioredoxin]-dithiol.

Identifier: GO:0008113
Synonyms: methionine sulfoxide (protein) reductase activity; peptide-methionine-(S)-S-oxide reductase activity; protein-methionine-S-oxide reductase activity
Parent terms: is a oxidoreductase activity, acting on a sulfur group of donors, disulfide as acceptor; is a catalytic activity, acting on a protein
Aspect: molecular function
Evidence codes: IEA electronic annotation

Genes annotated directly (1):
- MXR1 (peptide-methionine-S-sulfoxide reductase): enables, IEA
